# Pseudoxanthoma elasticum

Organism: Homo sapiens
Source: Orphanet rare diseases and associated genes

A rare, genetic, metabolic disease with connective tissue and eye involvement, characterized by progressive ectopic mineralization and fragmented elastic fibers in the skin, retina and vascular walls.

Associated genes (2):
- ABCC6 (ATP binding cassette subfamily C member 6): disease-causing germline mutation(s) (loss of function), PMID:20032990 PMID:20301292
- ENPP1 (ectonucleotide pyrophosphatase/phosphodiesterase 1): disease-causing germline mutation(s), PMID:25615550

Identifier: ORPHA:758
Parent terms: is a Familial restrictive cardiomyopathy; is a Rare developmental defect with skin/mucosae involvement; is a Rare developmental defect with connective tissue involvement; is a Genetic dermis elastic tissue disorder; is a Genetic central nervous system and retinal vascular disease; is a Rare genetic cause of hypertension; is a Rare disorder with progressive predominantly macular disorder as a major feature; is a Rare central nervous system and retinal vascular disease; is a Rare disorder potentially indicated for kidney transplant
